chemical compound accumulation: increased (reactive oxygen species) (part 1 of 3)
Saccharomyces cerevisiae S288C, Saccharomyces Genome Database phenotype annotations

Parent terms: is a chemical compound accumulation: increased

Genes whose perturbation gives this phenotype (347):
- AAG1: overexpression, classical genetics, increased ROS levels relative to wt PMID:38713053
- ACH1: overexpression, heterozygous diploid PMID:30244280
- ACO1: null, classical genetics, levels are increased 2-fold under normal conditions and 3- to 5-fold under salt stress PMID:19720830
- ADA2: null, homozygous diploid, cobalt dichloride (1mM), increased intracellular accumulation of ROS in cells treated with CoCl2 for 12 hrs; possible defect  PMID:31904504
- ADE12: null, homozygous diploid, zinc dichloride (8mM), increased intracellular accumulation of ROS in cells treated with 8 mM ZnCl2 for 5 hrs PMID:31836620; null, homozygous diploid, cobalt dichloride (1mM), increased intracellular accumulation of ROS in cells treated with CoCl2 for 12 hrs; possible defect  PMID:31904504
- ADO1: null, homozygous diploid, cobalt dichloride (1mM), increased intracellular accumulation of ROS in cells treated with CoCl2 for 12 hrs; possible defect  PMID:31904504
- AFT1: null, homozygous diploid, zinc dichloride (3mM), increased intracellular accumulation of ROS in cells treated with 3 mM ZnCl2 for 2 hrs PMID:31836620; null, homozygous diploid, zinc dichloride (8mM), increased intracellular accumulation of ROS in cells treated with 8 mM ZnCl2 for 5 hrs PMID:31836620; null, homozygous diploid, cobalt dichloride (1mM), increased intracellular accumulation of ROS in cells treated with CoCl2 for 12 hrs; possible defect  PMID:31904504
- AFT2: null, homozygous diploid, 15-acetyldeoxynivalenol (2700μM), increased generation of ROS relative to wt after mycotoxin treatment; partially reversed by 300 μM q PMID:32229167; null, homozygous diploid, deoxynivalenol (2700μM), increased generation of ROS relative to wt after mycotoxin treatment; partially reversed by pretreat PMID:32229167
- AIM14: overexpression, classical genetics PMID:22586098
- AKR1: null, classical genetics PMID:34573294
- ALG5 (dolichyl-phosphate beta-glucosyltransferase): null, homozygous diploid, cobalt dichloride (1mM), increased intracellular accumulation of ROS in cells treated with CoCl2 for 12 hrs; possible defect  PMID:31904504
- ALO1: null, homozygous diploid, 15-acetyldeoxynivalenol (2700μM), increased generation of ROS relative to wt after mycotoxin treatment; partially reversed by 300 μM q PMID:32229167; null, homozygous diploid, deoxynivalenol (2700μM), increased generation of ROS relative to wt after mycotoxin treatment; partially reversed by pretreat PMID:32229167
- ALT1: null, classical genetics, 2% glucose PMID:23527786; null, classical genetics, caloric restriction by glucose reduction (0.5%) PMID:23527786
- APE4: null, homozygous diploid, zinc dichloride (8mM), increased intracellular accumulation of ROS in cells treated with 8 mM ZnCl2 for 5 hrs PMID:31836620
- API2: null, homozygous diploid, sodium dodecyl sulfate (0.015%), increased accumulation of ROS relative to wt after treatment for 2hr with SDS PMID:32066383
- APL2: null, homozygous diploid, sodium dodecyl sulfate (0.015%), increased accumulation of ROS relative to wt after treatment for 2hr with SDS PMID:32066383
- APN1: null, classical genetics, gentamycin, increased generation of reactive oxygen species compared to wt cells treated with the aminoglycoside PMID:36708127; null, classical genetics, tobramycin, increased generation of reactive oxygen species compared to wt cells treated with the aminoglycoside PMID:36708127
- APS3 (Aps3p): null, homozygous diploid, zinc dichloride (8mM), increased intracellular accumulation of ROS in cells treated with 8 mM ZnCl2 for 5 hrs PMID:31836620
- ARC18: null, homozygous diploid, cobalt dichloride (1mM), increased intracellular accumulation of ROS in cells treated with CoCl2 for 12 hrs; possible defect  PMID:31904504
- ARG2: null, classical genetics, alpha-synuclein expressed, 32% increase in ROS signal compared with wild-type PMID:18772193
- ARG82: null, homozygous diploid, sodium dodecyl sulfate (0.015%), increased accumulation of ROS relative to wt after treatment for 2hr with SDS PMID:32066383
- ARO1: null, homozygous diploid, zinc dichloride (3mM), increased intracellular accumulation of ROS in cells treated with 3 mM ZnCl2 for 2 hrs PMID:31836620; null, homozygous diploid, zinc dichloride (8mM), increased intracellular accumulation of ROS in cells treated with 8 mM ZnCl2 for 5 hrs PMID:31836620; null, homozygous diploid, sodium dodecyl sulfate (0.015%), increased accumulation of ROS relative to wt after treatment for 2hr with SDS PMID:32066383
- ARO7: null, homozygous diploid, zinc dichloride (3mM), increased intracellular accumulation of ROS in cells treated with 3 mM ZnCl2 for 2 hrs PMID:31836620; null, homozygous diploid, zinc dichloride (8mM), increased intracellular accumulation of ROS in cells treated with 8 mM ZnCl2 for 5 hrs PMID:31836620
- ARO80 (Aro80p): null, classical genetics, increased ROS levels relative to wt cells PMID:39326682
- ARV1: null, homozygous diploid, zinc dichloride (3mM), increased intracellular accumulation of ROS in cells treated with 3 mM ZnCl2 for 2 hrs PMID:31836620; null, homozygous diploid, zinc dichloride (8mM), increased intracellular accumulation of ROS in cells treated with 8 mM ZnCl2 for 5 hrs PMID:31836620; null, homozygous diploid, cobalt dichloride (1mM), increased intracellular accumulation of ROS in cells treated with CoCl2 for 12 hrs; possible defect  PMID:31904504
- ATG1: null, classical genetics, detected by accumulation of rhodamine 123 PMID:17404498
- ATG12: null, classical genetics, detected by accumulation of rhodamine 123 PMID:17404498
- ATG22: null, homozygous diploid, zinc dichloride (3mM), increased intracellular accumulation of ROS in cells treated with 3 mM ZnCl2 for 2 hrs PMID:31836620; null, homozygous diploid, zinc dichloride (8mM), increased intracellular accumulation of ROS in cells treated with 8 mM ZnCl2 for 5 hrs PMID:31836620
- ATG3: overexpression, classical genetics, nitrogen starvation, EC1118 wine strain background PMID:30120525
- ATG4: overexpression, classical genetics, nitrogen starvation, EC1118 wine strain background PMID:30120525
- ATG8: null, classical genetics, detected by accumulation of rhodamine 123 PMID:17404498; null, classical genetics, hydrogen peroxide (3mM), dose-dependent increase in the level of reactive oxygen species in both the null mutant and wt cells PMID:41257064
- ATP5: null, classical genetics, glucose-starvation, increased accumulation of ROS in the mitochondrial respiration-deficient null mutant during glucose  PMID:34257045
- AYT1: null, homozygous diploid, sodium dodecyl sulfate (0.015%), increased accumulation of ROS relative to wt after treatment for 2hr with SDS PMID:32066383
- BIR1: conditional, classical genetics, elevated temperature (37°C) PMID:22908045
- BRE1: null, homozygous diploid, sodium dodecyl sulfate (0.015%), increased accumulation of ROS relative to wt after treatment for 2hr with SDS PMID:32066383; null, classical genetics, logarithmic, increased ROS levels relative to wt in log phase cells PMID:37796660
- BRO1: null, homozygous diploid, cobalt dichloride (1mM), increased intracellular accumulation of ROS in cells treated with CoCl2 for 12 hrs; possible defect  PMID:31904504
- BRP1: null, homozygous diploid, sodium dodecyl sulfate (0.015%), increased accumulation of ROS relative to wt after treatment for 2hr with SDS PMID:32066383
- BUD14: null, homozygous diploid, cobalt dichloride (1mM), increased intracellular accumulation of ROS in cells treated with CoCl2 for 12 hrs; possible defect  PMID:31904504
- BUD30 (Dubious open reading frame; unlikely to encode a functional protein, based on available experimental and comparative sequence data; not conserved in closely related Saccharomyces species; 96% of ORF overlaps the verified gene RPC53; diploid mutant displays a weak budding pattern phenotype in a systematic assay): null, homozygous diploid, sodium dodecyl sulfate (0.015%), increased accumulation of ROS relative to wt after treatment for 2hr with SDS PMID:32066383
- BUL1: null, homozygous diploid, cobalt dichloride (1mM), increased intracellular accumulation of ROS in cells treated with CoCl2 for 12 hrs; possible defect  PMID:31904504
- CAB1: reduction of function, classical genetics, early stationary | permissive temperature (28°C), 3.5-fold increase in ROS relative to wt PMID:33396642; reduction of function, classical genetics, galactose (2%) | permissive temperature (28°C), increased accumulation of ROS resulting from altered iron homeostasis and sensitivity to oxidative s PMID:36613877
- CCC1: null, classical genetics, elevated ROS accumulation measured by conversion of 2′,7′-Dichlorodihydrofluorescein Dia PMID:20139087
- CCP1: overexpression, homozygous diploid PMID:33597082
- CCS1: null, homozygous diploid, 15-acetyldeoxynivalenol (2700μM), increased generation of ROS relative to wt after mycotoxin treatment; partially reversed by 300 μM q PMID:32229167; null, homozygous diploid, deoxynivalenol (2700μM), increased generation of ROS relative to wt after mycotoxin treatment; partially reversed by pretreat PMID:32229167
- CCZ1: null, homozygous diploid, zinc dichloride (8mM), increased intracellular accumulation of ROS in cells treated with 8 mM ZnCl2 for 5 hrs PMID:31836620
- CLG1: null, homozygous diploid, cobalt dichloride (1mM), increased intracellular accumulation of ROS in cells treated with CoCl2 for 12 hrs; possible defect  PMID:31904504
- CNB1: null, homozygous diploid, cobalt dichloride (1mM), increased intracellular accumulation of ROS in cells treated with CoCl2 for 12 hrs; possible defect  PMID:31904504
- CNM67 (Cnm67p): null, homozygous diploid, cobalt dichloride (1mM), increased intracellular accumulation of ROS in cells treated with CoCl2 for 12 hrs; possible defect  PMID:31904504
- COR1: null, classical genetics, glucose-starvation, increased accumulation of ROS in the mitochondrial respiration-deficient null mutant during glucose  PMID:34257045
- COT1 (metal cation transporter COT1): null, homozygous diploid, cobalt dichloride (1mM), increased intracellular accumulation of ROS in cells treated with CoCl2 for 12 hrs; possible defect  PMID:31904504
- COX12: null, classical genetics, increased accumulation of ROS in >50% of null cells PMID:33924665; null, classical genetics, lithium hexafluorophosphate (1mM), marked increase in ROS accumulation in the null mutant treated with LiPF6 relative to wt; little or  PMID:33924665
- COX14: null, classical genetics, increased accumulation of ROS in >50% of null cells PMID:33924665; null, classical genetics, lithium hexafluorophosphate (1mM), marked increase in ROS accumulation in the null mutant treated with LiPF6 relative to wt; little or  PMID:33924665
- COX5A: null, classical genetics, lithium hexafluorophosphate (1mM), substantial accumulation of ROS in the null mutant treated with LiPF6 relative to wt; proportion of  PMID:33924665
- COX6 (cytochrome c oxidase subunit VI): null, classical genetics, glucose-starvation, increased accumulation of ROS in the mitochondrial respiration-deficient null mutant during glucose  PMID:34257045; null, homozygous diploid, increased ROS levels relative to wt PMID:38713053
- CSF1: null, homozygous diploid, cobalt dichloride (1mM), increased intracellular accumulation of ROS in cells treated with CoCl2 for 12 hrs; possible defect  PMID:31904504
- CSR1: null, homozygous diploid, 15-acetyldeoxynivalenol (2700μM), increased generation of ROS relative to wt after mycotoxin treatment; partially reversed by 300 μM q PMID:32229167; null, homozygous diploid, deoxynivalenol (2700μM), increased generation of ROS relative to wt after mycotoxin treatment; partially reversed by pretreat PMID:32229167
- CSR2: null, classical genetics, metabolically active log phase cells PMID:16336970
- CTA1 (catalase A): null, classical genetics, paclitaxel (20μM), taxol treatment increases the levels of ROS in oxidative stress response mutants PMID:34156070; null, classical genetics, elevated total ROS levels; suppressed in the ecm19-Δ cta1-Δ double mutant PMID:41269904
- CTF4: null, homozygous diploid, sodium dodecyl sulfate (0.015%), increased accumulation of ROS relative to wt after treatment for 2hr with SDS PMID:32066383
- CTK1: null, homozygous diploid, zinc dichloride (3mM), increased intracellular accumulation of ROS in cells treated with 3 mM ZnCl2 for 2 hrs PMID:31836620; null, homozygous diploid, sodium dodecyl sulfate (0.015%), increased accumulation of ROS relative to wt after treatment for 2hr with SDS PMID:32066383
- CTT1: null, classical genetics, glucose (5%) | resveratrol (100μM), increase in ROS levels relative to wt where a decrease in intracellular ROS levels is observed in ce PMID:34693568
- CUE1: null, homozygous diploid, zinc dichloride (3mM), increased intracellular accumulation of ROS in cells treated with 3 mM ZnCl2 for 2 hrs PMID:31836620; null, homozygous diploid, zinc dichloride (8mM), increased intracellular accumulation of ROS in cells treated with 8 mM ZnCl2 for 5 hrs PMID:31836620; null, homozygous diploid, cobalt dichloride (1mM), increased intracellular accumulation of ROS in cells treated with CoCl2 for 12 hrs; possible defect  PMID:31904504
- DBF2: null, homozygous diploid, zinc dichloride (3mM), increased intracellular accumulation of ROS in cells treated with 3 mM ZnCl2 for 2 hrs PMID:31836620; null, homozygous diploid, zinc dichloride (8mM), increased intracellular accumulation of ROS in cells treated with 8 mM ZnCl2 for 5 hrs PMID:31836620; null, homozygous diploid, cobalt dichloride (1mM), increased intracellular accumulation of ROS in cells treated with CoCl2 for 12 hrs; possible defect  PMID:31904504
- DCC1 (Dcc1p): null, homozygous diploid, sodium dodecyl sulfate (0.015%), increased accumulation of ROS relative to wt after treatment for 2hr with SDS PMID:32066383
- DEG1: null, homozygous diploid, cobalt dichloride (1mM), increased intracellular accumulation of ROS in cells treated with CoCl2 for 12 hrs; possible defect  PMID:31904504; null, homozygous diploid, sodium dodecyl sulfate (0.015%), increased accumulation of ROS relative to wt after treatment for 2hr with SDS PMID:32066383
- DEP1 (Rpd3L histone deacetylase complex subunit DEP1): null, homozygous diploid, sodium dodecyl sulfate (0.015%), increased accumulation of ROS relative to wt after treatment for 2hr with SDS PMID:32066383
- DOA1: null, homozygous diploid, cobalt dichloride (1mM), increased intracellular accumulation of ROS in cells treated with CoCl2 for 12 hrs; possible defect  PMID:31904504
- DSK2: null, homozygous diploid, cobalt dichloride (1mM), increased intracellular accumulation of ROS in cells treated with CoCl2 for 12 hrs; possible defect  PMID:31904504
- EAF1: null, homozygous diploid, sodium dodecyl sulfate (0.015%), increased accumulation of ROS relative to wt after treatment for 2hr with SDS PMID:32066383
- ECO1: conditional, classical genetics, permissive temperature (23°C), >2-fold increase in ROS levels relative to wt in untreated cells PMID:34897432
- ELM1: null, homozygous diploid, sodium dodecyl sulfate (0.015%), increased accumulation of ROS relative to wt after treatment for 2hr with SDS PMID:32066383
- ELO3: null, homozygous diploid, sodium dodecyl sulfate (0.015%), increased accumulation of ROS relative to wt after treatment for 2hr with SDS PMID:32066383
- ENT4: null, homozygous diploid, cobalt dichloride (1mM), increased intracellular accumulation of ROS in cells treated with CoCl2 for 12 hrs; possible defect  PMID:31904504
- EPS1: null, homozygous diploid, cobalt dichloride (1mM), increased intracellular accumulation of ROS in cells treated with CoCl2 for 12 hrs; possible defect  PMID:31904504
- ERG3: null, homozygous diploid, sodium dodecyl sulfate (0.015%), increased accumulation of ROS relative to wt after treatment for 2hr with SDS PMID:32066383; null, classical genetics PMID:34573294
- ERG6: null, classical genetics, percentage of cells containing ROS increased from 22.49% in wt to 86.36% in the null mutant PMID:38450166; null, classical genetics, catechol (1.6mg/ml), percentage of cells treated with catechol that contain ROS increased from 20.30% in wt to 98.83% in  PMID:38450166
- FEN2: null, classical genetics, paraquat (200μg/ml), increased accumulation of ROS in the null mutant (3.4-fold) treated with paraquat relative to wt (1. PMID:41260035
- FRA1: null, homozygous diploid, cobalt dichloride (1mM), increased intracellular accumulation of ROS in cells treated with CoCl2 for 12 hrs; possible defect  PMID:31904504
- FRE8: null, homozygous diploid, cobalt dichloride (1mM), increased intracellular accumulation of ROS in cells treated with CoCl2 for 12 hrs; possible defect  PMID:31904504
- FRM2 (type II nitroreductase): null, classical genetics, cultures treated with nitrosamine (4-nitroquinoline oxide or PMID:19904831
- FUM1: null, classical genetics, stationary phase cells incubated in water, ROS accumulation increased relative to wild type cells; 310% more at 12 hours PMID:21515692
- FYV6 (Fyv6p): null, homozygous diploid, sodium dodecyl sulfate (0.015%), increased accumulation of ROS relative to wt after treatment for 2hr with SDS PMID:32066383
- FZO1: null, classical genetics, levels are increased 2-fold under normal conditions and 3- to 5-fold under salt stress PMID:19720830
- GAL2 (galactose permease GAL2): null, homozygous diploid, cobalt dichloride (1mM), increased intracellular accumulation of ROS in cells treated with CoCl2 for 12 hrs; possible defect  PMID:31904504
- GCN1: null, homozygous diploid, zinc dichloride (8mM), increased intracellular accumulation of ROS in cells treated with 8 mM ZnCl2 for 5 hrs PMID:31836620; null, homozygous diploid, cobalt dichloride (1mM), increased intracellular accumulation of ROS in cells treated with CoCl2 for 12 hrs; possible defect  PMID:31904504
- GCS1: null, homozygous diploid, cobalt dichloride (1mM), increased intracellular accumulation of ROS in cells treated with CoCl2 for 12 hrs; possible defect  PMID:31904504
- GID11: null, homozygous diploid, zinc dichloride (3mM), increased intracellular accumulation of ROS in cells treated with 3 mM ZnCl2 for 2 hrs PMID:31836620; null, homozygous diploid, zinc dichloride (8mM), increased intracellular accumulation of ROS in cells treated with 8 mM ZnCl2 for 5 hrs PMID:31836620
- GLR1: overexpression, heterozygous diploid PMID:30244280
- GND1: null, classical genetics, sodium chloride (1.2M), 4.1-fold increase in ROS levels and a 3.1-fold increase in the number of ROS-positive cells relative PMID:39082808
- GOS1: null, homozygous diploid, zinc dichloride (8mM), increased intracellular accumulation of ROS in cells treated with 8 mM ZnCl2 for 5 hrs PMID:31836620; null, homozygous diploid, sodium dodecyl sulfate (0.015%), increased accumulation of ROS relative to wt after treatment for 2hr with SDS PMID:32066383
- GPH1 (glycogen phosphorylase): null, classical genetics PMID:18804161
- GPX1: null, homozygous diploid, 15-acetyldeoxynivalenol (2700μM), increased generation of ROS relative to wt after mycotoxin treatment; partially reversed by 300 μM q PMID:32229167; null, homozygous diploid, deoxynivalenol (2700μM), increased generation of ROS relative to wt after mycotoxin treatment; partially reversed by pretreat PMID:32229167
- GRR1: null, homozygous diploid, sodium dodecyl sulfate (0.015%), increased accumulation of ROS relative to wt after treatment for 2hr with SDS PMID:32066383
- GRX1: null, classical genetics PMID:29790350
- GRX2: null, classical genetics PMID:29790350
- GSH1 (glutamate--cysteine ligase): overexpression, heterozygous diploid PMID:30244280; null, classical genetics, aluminium trichloride (50μg/ml), increased generation of ROS in GSH1 null cells treated with aluminium trichloride PMID:32730711
- GUP1: null, classical genetics, increased ROS accumulation in chronologically aging cells PMID:22617017; null, classical genetics, acetic acid, increased ROS accumulation in acetic acid treated cells PMID:22617017
- HAP1: overexpression, classical genetics, increase ROS levels after 72 hours of batch fermentation; severe mitochondrial damage after 72 hours PMID:29468124
- HBN1: null, classical genetics, cultures treated with nitrosamine (4-nitroquinoline oxide or PMID:19904831
- HDA3: null, homozygous diploid, cobalt dichloride (1mM), increased intracellular accumulation of ROS in cells treated with CoCl2 for 12 hrs; possible defect  PMID:31904504
- HMX1: null, classical genetics, levulinic acid (100mM), increase in the proportion of cells with ROS from 21.37% to 35.73% after 3 hrs of LA treatment in co PMID:38989024
- HOM2: overexpression, heterozygous diploid PMID:30244280
- HSP104: null, homozygous diploid, cobalt dichloride (1mM), increased intracellular accumulation of ROS in cells treated with CoCl2 for 12 hrs; possible defect  PMID:31904504
- HSP31: null, classical genetics PMID:17395014; null, classical genetics PMID:24706893; null, classical genetics, cytosolic ROS levels PMID:26370081; 1 more
- HSP32: null, classical genetics PMID:24706893
- HSP33: null, classical genetics PMID:24706893
- ICL1 (isocitrate lyase 1): null, classical genetics, stationary phase cells incubated in water, ROS accumulation increased relative to wild type cells; 310% more at 12 hours PMID:21515692
- ICT1: null, classical genetics, hydrogen peroxide (4mM), significant increased in ROS accumulation relative to wt in cells exposed to oxidative stress PMID:35094287
- IES6: null, homozygous diploid, cobalt dichloride (1mM), increased intracellular accumulation of ROS in cells treated with CoCl2 for 12 hrs; possible defect  PMID:31904504
- IKI3: null, homozygous diploid, sodium dodecyl sulfate (0.015%), increased accumulation of ROS relative to wt after treatment for 2hr with SDS PMID:32066383
- IMP21: null, homozygous diploid, zinc dichloride (8mM), increased intracellular accumulation of ROS in cells treated with 8 mM ZnCl2 for 5 hrs PMID:31836620
- IRC14: null, homozygous diploid, cobalt dichloride (1mM), increased intracellular accumulation of ROS in cells treated with CoCl2 for 12 hrs; possible defect  PMID:31904504
- KRE1: null, homozygous diploid, cobalt dichloride (1mM), increased intracellular accumulation of ROS in cells treated with CoCl2 for 12 hrs; possible defect  PMID:31904504
- KSP1 (putative serine/threonine protein kinase KSP1): null, classical genetics, methyl methanesulfonate (0.015%), mutants accumulate higher ROS level in response to MMS than wild-type PMID:28347693
- LAS21: null, homozygous diploid, sodium dodecyl sulfate (0.015%), increased accumulation of ROS relative to wt after treatment for 2hr with SDS PMID:32066383
- LDH1: null, classical genetics, proportion of ROS positive cells increased from 22.48% in wt cells to 42.82% in the null mutant; 23. PMID:40569450
- LEM3: null, homozygous diploid, zinc dichloride (3mM), increased intracellular accumulation of ROS in cells treated with 3 mM ZnCl2 for 2 hrs PMID:31836620; null, homozygous diploid, zinc dichloride (8mM), increased intracellular accumulation of ROS in cells treated with 8 mM ZnCl2 for 5 hrs PMID:31836620
- LPL1: null, homozygous diploid, cobalt dichloride (1mM), increased intracellular accumulation of ROS in cells treated with CoCl2 for 12 hrs; possible defect  PMID:31904504
